ZNF524 (zinc finger protein 524)
Homo sapiens, ChEA3 tissue library, lymphatic

Content: genes co-expressed with the factor in samples of this tissue

Co-expressed genes (300):
FBXL15, REX1BD, METTL26, STX10, MRPL41, RASSF7, CCS, FBXW5, HINT2, NDUFA11, CIB1, MRPL34, CIAO2B, DPP7, MRPL38, CDK10, MRPL55, IKBKG, AURKAIP1, ADCK5, PEX16, MRPL12, TMUB1, ZFTRAF1, FAM174C,
MRPL28, MRPS34, RER1, BRMS1, SHFL, NME3, YJU2B, SURF1, FASTK, FPGS, SCRN2, APRT, ATG4B, SCAND1, COX4I1, MRPS26, B3GAT3, FLYWCH2, MVB12A, CISD3, MTG1, SSNA1, ARRDC1, JTB, QTRT1,
RFNG, DGCR6L, ASPSCR1, DXO, EDF1, COMTD1, FO538757.1, ZNHIT1, DPM3, ZNHIT2, TIMM17B, VPS28, PHPT1, ITPA, FBXL8, CYBA, KRTCAP2, TMEM208, ALKBH7, ARF5, ISOC2, RAB5IF, SHARPIN, TCF25, SARS2,
SSR4, NAPA, MPND, MAP1LC3A, ANTKMT, DUS3L, NR1H2, FLAD1, ARFRP1, MVD, SF3B5, TSSC4, TRAF2, NDUFB7, POLL, LRRC14, MRPL43, LYPLA2, NDUFB11, FUOM, GPS1, ABHD14A, BABAM1, NDUFB10, ATP6V0B,
MICOS13, TELO2, SLC39A3, MCRIP2, TUSC2, MCRIP1, POLR2E, NOC4L, RABGGTA, MLST8, TMEM222, GALT, NTMT1, HS1BP3, BBLN, ACADS, PIGQ, C19orf53, NUDT16L1, SLC25A11, WDR45, PNKP, RHBDD2, WBP2, DOHH,
NT5C, PREB, DGCR6, TOM1, RAB24, NAPRT, CENPT, CTU2, ECI1, MUM1, SDHAF1, COQ8B, WASH7P, SLC33A2, OXLD1, FBXL6, NDUFV1, DNPH1, NOXA1, CPTP, EIF3G, GFUS, MRPL2, NFKBIL1, TMEM150A,
MRPL54, RBM42, LAMTOR4, AP5Z1, RPS19BP1, COQ4, ARAF, GLI4, DUSP23, MAP2K2, NDUFA13, GTPBP3, SSU72, TMEM161A, MED16, SELENOO, TMEM175, CHMP2A, UBALD1, NDUFS3, GPR108, C6orf136, ATP5F1D, COA3, DCXR,
NPEPL1, HSD17B10, THAP7, RBCK1, AVPI1, NAA10, MSRB1, ZFPL1, ZFYVE27, BOLA2B, WDR18, NAXD, WDR13, TOLLIP, C16orf86, RILP, UQCRQ, TRIR, NAXE, COQ8A, TBL3, CLPP, ARFGAP1, RPP25L, MRPL24,
CTDSP1, NDUFA7, PAXX, TYMP, ABHD14B, SLC35H1, CUTA, ABHD8, SSR2, HSD17B8, CCDC107, GSDMD, FAM3A, MRPS21, TRAPPC6A, ARSA, MLF2, NAGLU, NDUFA2, RHOT2, C1QTNF12, PIH1D1, LIN37, MAMDC4, DUS1L,
LAMTOR2, E4F1, PMF1, TMEM203, COPE, TBCB, LAMTOR1, BLOC1S1, TCIRG1, AMDHD2, EGLN2, NECAB3, HIGD2A, BCAP31, PEBP1, WASH2P, HMGCL, CHCHD10, IGSF8, IDUA, HAX1, IDH3G, GPX1, PCED1A, PSMG3,
RAB11B, APBB3, TMEM205, PRADC1, UQCRFS1, TAFAZZIN, ATP6AP1, SMIM29, FCSK, DHPS, RAB4B, TPGS1, MPST, CYC1, ASL, PAGR1, FAM167B, FAHD2CP, POR, ELOB, TRADD, ECHDC2, MROH6, HDHD3, PRR22,
TNFRSF14, RP5-966M1.6, ZNF787, KYAT1, ECHS1, SIGIRR, INTS11, SPOUT1, MYL5, MCRS1, CHMP1A, PIN1, GCKR, TAGLN2, NCBP2AS2, HSPBP1, MRPS24, SIRT3, WASH3P, C19orf25, DCPS, SLC25A38, MGMT, GADD45GIP1, GPR137
